Imatinib mesylate
Homo sapiens, DSigDB

Evidence: approved drug, PubChem bioassay activity

Targets (10):
- ABL1 (ABL proto-oncogene 1, non-receptor tyrosine kinase): EC50 0.09 uM; IC50 0.43 uM
- AHR (aryl hydrocarbon receptor): AhR Potency (uM) 13.8548 uM; Potency 21.1317 uM
- BCR (BCR activator of RhoGEF and GTPase): EC50 0.09 uM
- IDH1 (isocitrate dehydrogenase (NADP(+)) 1): Potency 20.5962 uM
- KIT (KIT proto-oncogene, receptor tyrosine kinase)
- MAP4K2 (mitogen-activated protein kinase kinase kinase kinase 2)
- NR1H4 (nuclear receptor subfamily 1 group H member 4)
- PDGFRB (platelet derived growth factor receptor beta)
- RAD52 (RAD52 DNA repair protein): AC50_uM 18.97 uM
- TDP1 (tyrosyl-DNA phosphodiesterase 1): Potency 16.3601 uM; Potency 23.715 uM
